Pulmonary artery stenosis
Homo sapiens, DisGeNET, all sources

UMLS: C0238397
Class: Anatomical Abnormality

Score 0.1 to 0.3 (35):
- ELN (elastin)
- BRAF (B-Raf proto-oncogene, serine/threonine kinase)
- CLCN7 (Cl-/H+ antiporter 7)
- DYRK1A (dual specificity tyrosine phosphorylation regulated kinase 1A)
- GATA4 (GATA binding protein 4)
- GATA6 (GATA binding protein 6)
- KRAS (KRas proto-oncogene, GTPase)
- MGP (matrix Gla protein)
- NRAS (NRAS proto-oncogene, GTPase)
- POLA1 (DNA polymerase alpha 1, catalytic subunit)
- PTPN11 (protein tyrosine phosphatase non-receptor type 11)
- RAF1 (Raf-1 proto-oncogene, serine/threonine kinase)
- RASA2 (RAS p21 protein activator 2)
- RIT1 (Ras like without CAAX 1)
- RPL10 (ribosomal protein L10)
- RRAS (RAS related)
- SOS1 (SOS Ras/Rac guanine nucleotide exchange factor 1)
- SOS2 (SOS Ras/Rho guanine nucleotide exchange factor 2)
- WRN (WRN RecQ like helicase)
- LZTR1 (leucine zipper like post translational regulator 1)
- NAA10 (N-alpha-acetyltransferase 10, NatA catalytic subunit)
- LTBP4 (latent transforming growth factor beta binding protein 4)
- TNFSF11 (TNF superfamily member 11)
- ZEB2 (zinc finger E-box binding homeobox 2)
- GPC6 (glypican 6)
- TCIRG1 (T cell immune regulator 1, ATPase H+ transporting V0 subunit a3)
- MRAS (muscle RAS oncogene homolog)
- KAT6B (lysine acetyltransferase 6B)
- SNX10 (sorting nexin 10)
- WNT4 (Wnt family member 4)
- ARHGAP31 (Rho GTPase activating protein 31)
- BCL11B (BCL11 transcription factor B)
- SLC2A10 (solute carrier family 2 member 10)
- CCNQ (cyclin Q)
- A2ML1 (alpha-2-macroglobulin like 1)

Score below 0.1, mostly text-mined (1):
AVSD1
